Organism: Bos taurus
Source: Gene Ontology annotations
Aspect: biological process
Evidence codes: IEA electronic annotation

Genes annotated directly (1):
- PDGFRA (platelet derived growth factor receptor alpha): involved in, IEA

GO term: platelet-derived growth factor receptor-alpha signaling pathway
The series of molecular signals initiated a ligand binding to an alpha-type platelet-derived growth factor receptor (PDGFalpha) on the surface of a target cell, and ending with the regulation of a downstream cellular process, e.g. transcription.
Identifier: GO:0035790
Synonyms: alphaPDGF receptor signaling pathway; PDGF receptor-alpha signaling pathway; platelet-derived growth factor receptor-alpha signalling pathway
Parent terms: is a platelet-derived growth factor receptor signaling pathway
